# Malabsorption Syndrome

Organism: Homo sapiens
Source: Enrichr library DisGeNET
Set type: genes associated with a disease
Resource: https://www.disgenet.org

Genes (40):
NEUROG3 INS FABP1 OR10A4 AMN APOB SAR1B TH LCT COX4I2 LEP SI MT1B PPARA TPH2 CNNM4 FGR PNLIP CFTR RMRP EGFR PRH2 MTTP ATP8B1 GH1
SLC2A5 SLC10A2 TPH1 TGM2 PYY CBLIF EZR RAB11A PCSK1 MYO5B CUBN NR1H4 SLC46A1 NCOA2 SLC35G1
